Organism: Mus musculus (genes given as human orthologs)
Source: Harmonizome dataset Allen Brain Atlas Adult Mouse Brain Tissue Gene Expression Profiles
Set type: tissue
Association: gene-tissue associations by differential expression of gene across tissues
Measurement: gene expression by in situ hybridization

High expression (73):
- SLC9B2 (solute carrier family 9 member B2)
- SLC37A2 (solute carrier family 37 member 2)
- EXD1 (exonuclease 3'-5' domain containing 1)
- BCAS1 (brain enriched myelin associated protein 1)
- FAM169A (family with sequence similarity 169 member A)
- CLPTM1L (CLPTM1 like)
- TUFM (Tu translation elongation factor, mitochondrial)
- GLTPD2 (glycolipid transfer protein domain containing 2)
- MBOAT1 (membrane bound glycerophospholipid O-acyltransferase 1)
- TEDDM1 (transmembrane epididymal protein 1)
- POPDC1 (popeye domain cAMP effector 1)
- DNAH8 (dynein axonemal heavy chain 8)
- EN1 (engrailed homeobox 1)
- SLC6A3 (solute carrier family 6 member 3)
- IL33R (interleukin 33 receptor)
- ALDH1A1 (aldehyde dehydrogenase 1 family member A1)
- SLC18A2 (solute carrier family 18 member A2)
- CHRNB3 (cholinergic receptor nicotinic beta 3 subunit)
- AWAT2 (acyl-CoA wax alcohol acyltransferase 2)
- FOXA1 (forkhead box A1)
- SLC17A8 (solute carrier family 17 member 8)
- KLF11 (KLF transcription factor 11)
- CDC6 (cell division cycle 6)
- MRPL21 (mitochondrial ribosomal protein L21)
- CHDH (choline dehydrogenase)
- LIX1 (limb and CNS expressed 1)
- LRRC61 (leucine rich repeat containing 61)
- POSTN (periostin)
- NTSR1 (neurotensin receptor 1)
- CYP2F1 (cytochrome P450 family 2 subfamily F member 1)
- DDC (dopa decarboxylase)
- PTGER2 (prostaglandin E receptor 2)
- SLC46A2 (solute carrier family 46 member 2)
- POC1B (POC1 centriolar protein B)
- GUCY2C (guanylate cyclase 2C)
- BBS4 (Bardet-Biedl syndrome 4)
- C8orf76 (chromosome 8 open reading frame 76)
- GLYCTK (glycerate kinase)
- C1QL2 (complement C1q like 2)
- XRCC3 (X-ray repair cross complementing 3)
- THADA (THADA armadillo repeat containing)
- CEP43 (centrosomal protein 43)
- MOS (MOS proto-oncogene, serine/threonine kinase)
- APOC4 (apolipoprotein C4)
- ISL2 (ISL LIM homeobox 2)
- MPL (MPL proto-oncogene, thrombopoietin receptor)
- SHD (Src homology 2 domain containing transforming protein D)
- CCDC89 (coiled-coil domain containing 89)
- SPIN4 (spindlin family member 4)
- SLC13A2 (solute carrier family 13 member 2)
- KIF3A (kinesin family member 3A)
- NTN1 (netrin 1)
- DNAJC13 (DnaJ heat shock protein family (Hsp40) member C13)
- MICOS10 (mitochondrial contact site and cristae organizing system subunit 10)
- SLC45A1 (solute carrier family 45 member 1)
- NSUN4 (NOP2/Sun RNA methyltransferase 4)
- GCH1 (GTP cyclohydrolase 1)
- INVS (inversin)
- GHSR (growth hormone secretagogue receptor)
- SLC6A4 (solute carrier family 6 member 4)
- RBPJ (recombination signal binding protein for immunoglobulin kappa J region)
- LRRC24 (leucine rich repeat containing 24)
- PRSS21 (serine protease 21)
- NAA50 (N-alpha-acetyltransferase 50, NatE catalytic subunit)
- CLIC6 (CLIC family member 6)
- CSNK1G3 (casein kinase 1 gamma 3)
- NLRP12 (NLR family pyrin domain containing 12)
- IQCJ (IQ motif containing J)
- MBD5 (methyl-CpG binding domain protein 5)
- EIF3L (eukaryotic translation initiation factor 3 subunit L)
- COASY (Coenzyme A synthase)
- MIF (macrophage migration inhibitory factor)
- KCNS3 (potassium voltage-gated channel modifier subfamily S member 3)

Low expression (127):
CLEC4A G2E3 PUS3 GPRC5A HOXB3 TEX28 POLR2G GNA14 SYT5 PLCB2 CALHM4 STIL KCNK4 MZF1 LY96 TMEM52 IL18RAP DUSP23 S100A13 EEF2KMT GNRH1 HSCB GOLGA4 CCND2 GLIPR2
SLC39A2 TTC9B INHBE GKN1 HUS1B RBM44 PTPRR CAPG C6orf15 PLPPR1 TMEM215 SHC4 RNF20 GLOD5 CIB1 TAB2 FNDC3B TNS4 MESP1 MYO1E FGF17 PCDHA13 SLC51B SRSF11 TAS2R31
IL6 CXorf65 SKA1 TCP11X2 TCTN2 UBE2E1 CNEP1R1 HIVEP3 COX18 CEP112 ZNF408 TNIK C10orf90 SELENBP1 COX7A1 SLC10A5 AP1S2 HTR7 STRC GPR149 MATN3 TAF12 BAG4 ADAMTS20 TRAT1
C1orf162 SLCO4C1 SLC2A9 PKP3 TRIP6 SLURP1 FOXR1 AXIN2 OXNAD1 CSTA ACBD7 GHRH SRPK3 MGAT4A MEIOB ARL5B DNAH14 DTX2 OSMR BTNL2 IFI44L HOXD12 OR9Q1 LILRB4 SYCE1
FOXA3 OR7C1 OR4C45 ZDHHC18 ZDHHC23 TRPV2 MCM6 SSMEM1 STK17B CCDC122 INS PARD3B TENT5D AP4E1 GATC CATSPER1 LHX6 GRAP DRC5 SYCP3 TNFSF15 IQCF5 GNA12 ISLR2 SLC12A1
PTH GALNT7

Gene set: m1 (rostral) midbrain tegmentum
